Organism: Homo sapiens
Source: GeneSigDB
Tissue: Stem Cell
Study organism: Human
Platform: Custom cDNA Array
Source paper: PMID 17192395, Table11

Genes (44):
TLR9, GP9, CD84, SELP, PF4, TSPAN15, CAV2, MPIG6B, CD69, GP1BA, LST1, SUCNR1, IL9R, PPBP, FCER1A, NPR3, SLC44A1, ANPEP, ICAM2, VSIG2, FCER1G, CCL5, GJA4, LAT, LAT2,
TSPAN18, NINJ2, ITGA2B, CD9, ADAM10, TNFRSF14, PLXDC2, TREML2, CD40, TMEM40, RTN4R, PECAM1, ITGA6, PTAFR, CAV1, ADGRG1, LY6G5C, GPR171, MEST

Signature: StemCell_Macaulay07_50genes
Table 1. Transcripts encoding transmembrane domain containing proteins up-regulated in megakaryocytes
